Compound: carbon monoxide
Species: Homo sapiens
Database: DSigDB
Evidence: text mining of abstracts

Genes named with it (96):
- ABCA1 (ATP binding cassette subfamily A member 1): PMID 22820115, 23116259, 21925493, 20124108, 23445937, 23991586
- ACE (angiotensin I converting enzyme): PMID 22333504, 21471087, 20954282, 21543165, 20576210, 24267007
- ACKR5 (atypical chemokine receptor 5): PMID 23158422, 24532288, 23055137, 24651442, 23297114, 23297114
- AGT (angiotensinogen): PMID 23579631, 23721883, 22518281, 22456182, 22766583, 24627591
- ALB (albumin): PMID 20825881, 22194360, 23781852, 21764451, 23462192, 23868682
- ARCN1 (archain 1 coat protein complex I subunit delta): PMID 20437003, 20110663, 21600044, 22292594, 21564403, 22074289
- ATP1B1 (ATPase Na+/K+ transporting subunit beta 1): PMID 22491058, 22491058, 20064527, 20064527, 23269825, 23974911
- ATP8A2 (ATPase phospholipid transporting 8A2): PMID 21188800, 20334673, 20850768, 22616859, 24591186, 24425229
- AURKB (aurora kinase B): PMID 22360317, 22305682, 22305682, 23403944, 24625755, 21157304
- BCL2 (BCL2 apoptosis regulator): PMID 23240504, 22334654, 24863338, 24476787, 24818258, 23029526
- BDNF-AS (BDNF antisense RNA): PMID 20373480, 23285275, 22821081, 19925812, 19925812
- CASP3 (caspase 3): PMID 20843278, 23188493, 22348142, 22269084, 21999323, 21441382
- CBS (cystathionine beta-synthase): PMID 20380373, 20112902, 20067586, 23193672, 23927609, 20797558
- CD4 (CD4 molecule): PMID 21327319, 22269705, 23979001, 21877552, 22210636, 23158422
- CD8A (CD8 subunit alpha): PMID 21327319, 23285410, 22585580, 20035145, 20030671, 21977166
- CFB (complement factor B): PMID 23913597, 21673755, 23587819, 23789278, 23755654, 22894098
- CSF2 (colony stimulating factor 2): PMID 20855439, 20855439, 24793148, 22342655, 24651442
- CSF2RA (colony stimulating factor 2 receptor subunit alpha): PMID 21763345, 22508834, 22362133, 23092321, 19966053, 22108549
- CXCR1 (C-X-C motif chemokine receptor 1): PMID 22311614, 21354781, 20092954, 23268727, 23163373, 23373535
- CYCS (cytochrome c, somatic): PMID 22348142, 24059514, 21961804, 22365930, 24413549, 24337106
- CYGB (cytoglobin): PMID 23475679, 23070983, 24361551, 21062640, 23308092, 23313681
- CYLD (CYLD lysine 63 deubiquitinase): PMID 21711955, 23752757, 22909966, 24935191, 23933289, 23116259
- CYP2B6 (cytochrome P450 family 2 subfamily B member 6): PMID 23475679, 23070983, 24361551, 20333538, 23029295, 21266057
- CYP2C8 (cytochrome P450 family 2 subfamily C member 8): PMID 23070983, 21062640, 23150991, 21266057, 24045616, 23583009
- CYREN (cell cycle regulator of NHEJ): PMID 21300633, 21785054, 21764527, 23117137, 23904613, 21618661
- DDR2 (discoidin domain receptor tyrosine kinase 2): PMID 21275893, 22508834, 23472304, 23193672, 24984749, 21257773
- DECR1 (2,4-dienoyl-CoA reductase 1): PMID 22834843, 22438843, 21133925, 23380478, 21617374, 22954673
- DNER (delta/notch like EGF repeat containing): PMID 20166714, 24332734, 22204836, 20849109, 20018447, 22165254
- EDN1 (endothelin 1): PMID 23650589, 23650589, 20197249, 20197249, 23143058, 23143058
- EFEMP2 (EGF-like fibulin extracellular matrix protein 2): PMID 23315809, 22258479, 20066405, 20633582, 23493953, 21200321
- EREG (epiregulin): PMID 23442975, 24659752, 20454816, 23078274, 21149250
- ETFB (electron transfer flavoprotein subunit beta): PMID 24576924, 21950266, 23996017, 20401711, 23849626, 24126922
- F3 (coagulation factor III, tissue factor): PMID 20406708, 22964769, 19844175, 19923981, 21330914, 21332998
- F9 (coagulation factor IX): PMID 23865494, 21872302, 23228150, 20950825, 21376373, 24413553
- FEV (FEV transcription factor, ETS family member): PMID 22333504, 24189860, 24051950, 21470798, 23699830, 23328755
- FLT1 (fms related receptor tyrosine kinase 1): PMID 23986360, 24503248, 23972718, 21262447, 20124108
- FLT3LG (fms related receptor tyrosine kinase 3 ligand): PMID 22103560, 24642592, 23901146, 23926851, 22922408
- HBB (hemoglobin subunit beta): PMID 21988933, 20445361, 22705012, 21952636, 24668421, 24588039
- HBG2 (hemoglobin subunit gamma 2): PMID 23333819, 21801578, 22782305, 22609179, 21658882, 21678920
- HEBP1 (heme binding protein 1): PMID 20446769, 22682031, 20807546, 22033923, 23176571, 22346778
- HMGB1 (high mobility group box 1): PMID 20036162, 19909986, 20133931, 21083424, 20442692
- HMOX1 (heme oxygenase 1): PMID 23295066, 21744344, 21744344, 23188493, 22348450, 22348450
- HMOX2 (heme oxygenase 2): PMID 22664830, 22331189, 21345995, 22935040, 24395806, 20807546
- HSD17B6 (hydroxysteroid 17-beta dehydrogenase 6): PMID 20022212, 23269825, 20956531, 23790103, 24841118
- ICAM1 (intercellular adhesion molecule 1): PMID 20497711, 21584760, 23146304, 20860588, 20339960, 21270767
- IGLL1 (immunoglobulin lambda like polypeptide 1): PMID 20481549, 22185288, 23410861, 22582480, 22882805, 21943547
- IGLL3P (immunoglobulin lambda like polypeptide 3, pseudogene): PMID 22946189, 23925736, 25105054, 23890633, 22302297, 22647785
- IL10 (interleukin 10): PMID 23065740, 23929879, 24863424, 21584760, 22164452, 22164452
- IL1B (interleukin 1 beta): PMID 19909986, 20133931, 24665635, 24665635, 21372182, 22768773
- IL6 (interleukin 6): PMID 23156840, 23267426, 22966149, 21933176, 25020404, 20056899
- INS (insulin): PMID 21951325, 24848285, 24561577, 23852701, 21324981, 22568208
- IRF6 (interferon regulatory factor 6): PMID 20644637, 20661180, 19693705, 24376647, 24288584, 20729385
- ISYNA1 (inositol-3-phosphate synthase 1): PMID 22469179, 20656003, 24066302, 20610858, 21489671, 24114430
- KAT8 (lysine acetyltransferase 8): PMID 23150882, 22827840, 22849864, 22908934, 22021216, 24573544
- LCN1 (lipocalin 1): PMID 24192055, 21600044, 21740676, 21800284, 22074289, 22106764
- LDHA (lactate dehydrogenase A): PMID 20207812, 21845857, 20429857, 21860222, 22508054, 22269084
- MAPK14 (mitogen-activated protein kinase 14): PMID 20497711, 20339960, 21376373, 22492492, 23626383
- MAPK3 (mitogen-activated protein kinase 3): PMID 22146483, 22033923, 24948257, 21925493, 21123734, 22819264
- MMP1 (matrix metallopeptidase 1): PMID 20979817, 22241746, 23511226, 23900981, 23840483
- MMP2 (matrix metallopeptidase 2): PMID 23678042, 21552471, 21552471, 23307413, 24522335, 23704825
- MMP9 (matrix metallopeptidase 9): PMID 21429222, 21429222, 20197249, 20197249, 21127170, 24655000
- MPO (myeloperoxidase): PMID 24090814, 23672715, 20497711, 22365930, 23313681, 23150991
- MSTO1 (misato mitochondrial distribution and morphology regulator 1): PMID 23297346, 24746521, 20797558, 23297114, 21228576, 24948313
- MTR (5-methyltetrahydrofolate-homocysteine methyltransferase): PMID 22561092, 22564062, 22235993, 23092321, 22398388
- NDUFA5 (NADH:ubiquinone oxidoreductase subunit A5): PMID 24583327, 22001746, 24591186, 20691663, 22947199, 20152804
- NFKB1 (nuclear factor kappa B subunit 1): PMID 20181836, 22768773, 23991586, 21936382, 20444253, 19900821
- NFKB2 (nuclear factor kappa B subunit 2): PMID 21394286, 20860588, 22119801, 20622590, 22768773, 23991586
- NGB (neuroglobin): PMID 23179911, 21332165, 22001746, 23777106, 21254233, 20230802
- NHS (NHS actin remodeling regulator): PMID 19638397, 23773961, 20092650, 24972254, 23121358, 24433837
- OPTN (optineurin): PMID 20542117, 24473505, 21933176, 24296569, 21043442, 20056899
- PAH (phenylalanine hydroxylase): PMID 22019104, 21524795, 22189009, 22024099, 20541864, 22397840
- PITX1 (paired like homeodomain 1): PMID 21564403, 24659752, 23337299, 20454816, 20236952, 21149250
- PLA2G15 (phospholipase A2 group XV): PMID 23713976, 21808633, 22616859, 22865842, 22119810
- PLAT (plasminogen activator, tissue type): PMID 22143252, 23429256, 20406708, 22964769, 21330914, 21157299
- PLXNA3 (plexin A3): PMID 22105342, 21126153, 23513247, 24527836, 20967334, 22153012
- PMP2 (peripheral myelin protein 2): PMID 23809096, 23809096, 20218711, 20375122, 20375122, 21075804
- POLD4 (DNA polymerase delta 4, accessory subunit): PMID 22820115, 23260460, 22210380, 20053955, 20860588, 21925493
- PPARG (peroxisome proliferator activated receptor gamma): PMID 23986360, 22033923, 21865547, 20502682, 22312014, 20020468
- PR@: PMID 20408547, 23611653, 21220247, 23752757, 24297053
- PVALB (parvalbumin): PMID 20868198, 21322575, 21948194, 22730163, 23536364, 20675544
- RNASEH2A (ribonuclease H2 subunit A): PMID 21394286, 21394286, 20181836, 20622590, 22201607, 20643109
- RNY1 (RNA, Ro60-associated Y1): PMID 23744476, 23974911, 22419743, 23620481, 22829206, 21673093
- S100A1 (S100 calcium binding protein A1): PMID 22372785, 24312588, 23380091, 21185668, 23493953, 23167836
- SCD (stearoyl-CoA desaturase): PMID 20889839, 21822772, 24703760, 24905153, 21572018
- SERPINB2 (serpin family B member 2): PMID 23228150, 23228150, 22772756, 21376373, 22819264, 22819264
- SETD2 (SET domain containing 2, histone lysine methyltransferase): PMID 22834843, 23650589, 20851811, 22349394, 22004513, 20724477
- SLC25A20 (solute carrier family 25 member 20): PMID 22946189, 23080150, 23789557, 25020555, 20422170, 24988640
- SLC7A1 (solute carrier family 7 member 1): PMID 20859622, 22918833, 24421748, 21227573, 21051062, 21905230
- TLR4 (toll like receptor 4): PMID 24334457, 24334457, 22251849, 22251849, 21842368, 24628691
- TNF (tumor necrosis factor): PMID 24325105, 24325105, 24749409, 19636975, 19636975, 21933176
- TP53 (tumor protein p53): PMID 20404253, 19945969, 21376740, 23176571, 21083984, 24863338
- TRAPPC9 (trafficking protein particle complex subunit 9): PMID 23554277, 23418527, 19865825, 21336951, 22847362, 23596954
- VCAM1 (vascular cell adhesion molecule 1): PMID 21877552, 23232970, 22210380, 20860588, 23102612, 22768773
- VEGFA (vascular endothelial growth factor A): PMID 20716845, 23699599, 20851811, 20148917, 19693705, 20236952
- VIPR1 (vasoactive intestinal peptide receptor 1): PMID 24451475, 20035145, 20035145, 21613391, 21613391
- VSIG2 (V-set and immunoglobulin domain containing 2): PMID 20067586, 20556885, 20797558, 19803741, 23176571, 24948257
